15496153-Table2
Homo sapiens, Harmonizome dataset GeneSigDB Published Gene Signatures

Study: PMID:15496153
Link: http://genesigdb.org/genesigdb/signaturedetail.jsp?signatureId=15496153-Table2
Set type: PubMedID
Association: gene-PubMedID associations by PubMedID of publication reporting gene signature
Measurement: association by data aggregation

Genes (15):
ATF3, BCL2A1, BCL3, BIRC2, BIRC5, C3, EGR1, IRF1, JUNB, MYC, PTGS2, REL, SAA1, TRAF1, VCAM1
